# regulation of NADP metabolic process

Organism: Rattus norvegicus
Source: Gene Ontology annotations
Aspect: biological process
Evidence codes: IDA direct assay; IEA electronic annotation; IMP mutant phenotype; ISO sequence orthology

Any process that modulates the frequency, rate or extent of NADP metabolic process.

Genes annotated directly (4):
- Fdx1 (ferredoxin 1): involved in, IDA PMID:10525147
- Hnf1a (HNF1 homeobox A): involved in, IMP PMID:20841353
- Me1 (malic enzyme 1): involved in, ISO
- Me2 (malic enzyme 2): involved in, IEA; ISO

Further genes annotated to more specific terms (4):
Aldob, Hsd11b1, Tigar, Tp53

Identifier: GO:1902031
Synonyms: regulation of NADP (oxidized) metabolic process; regulation of NADP (oxidized) metabolism; regulation of NADP (reduced) metabolic process; regulation of NADP (reduced) metabolism; regulation of NADP metabolism; regulation of NADPH metabolic process
Parent terms: is a regulation of purine nucleotide metabolic process
Regulates: regulates NADP+ metabolic process
Child terms with annotated genes: regulation of pentose-phosphate shunt (4)
